microRNA set: GUAGAGC
Species: Homo sapiens
Database: miEAA, miRBase Seed family mature

microRNAs (1):
hsa-miR-4732-5p
